ZK632.12
Caenorhabditis elegans, WormEnrichr library PPI Hubs BioGRID 2018

Set type: interaction partners of the named gene

Genes (12):
- ddx-35 (putative ATP-dependent RNA helicase DHX35 homolog)
- srdf-2.2 (3-oxo-5alpha-steroid 4-dehydrogenase (NADP(+)))
- Y116F11A.1 (ATP-dependent DNA helicase)
- pat-10 (EF-hand domain-containing protein)
- F52C6.2 (Ubiquitin-like domain-containing protein)
- Y39B6A.1 (Histidine-rich glycoprotein-like)
- gst-24 (glutathione transferase)
- C13F10.7 (CCHC-type domain-containing protein)
- dct-15 (RGS domain-containing protein)
- agns-1 (BTB domain-containing protein)
- btbd-10 (BTB domain-containing protein)
- W04A8.5 (F-box domain-containing protein)
